# BUTYLATED HYDROXYTOLUENE

Organism: Homo sapiens
Source: DGIdb

Targets (9):
- CYP1A2 (cytochrome P450 family 1 subfamily A member 2): DTC
- CYP3A4 (cytochrome P450 family 3 subfamily A member 4): DTC
- CYP2B6 (cytochrome P450 family 2 subfamily B member 6): NCI
- MAPK8 (mitogen-activated protein kinase 8): NCI
- CYP2D6 (cytochrome P450 family 2 subfamily D member 6 (gene/pseudogene)): DTC
- CYP2C9 (cytochrome P450 family 2 subfamily C member 9): DTC
- NAT2 (N-acetyltransferase 2): NCI
- CYP2C19 (cytochrome P450 family 2 subfamily C member 19): DTC
- RXRA (retinoid X receptor alpha): DTC
